Organism: Escherichia coli K-12
Source: Gene Ontology annotations
Aspect: molecular function
Evidence codes: IBA biological aspect of ancestor; IDA direct assay; IEA electronic annotation

Genes annotated directly (3):
- ldhA: enables, IDA PMID:2644194; IDA PMID:4297265; IEA; IBA
- ydiJ: enables, IBA
- ygcU: enables, IBA

GO term: D-lactate dehydrogenase (NAD+) activity
Catalysis of the reaction: (R)-lactate + NAD+ = H+ + NADH + pyruvate.
Identifier: GO:0008720
Parent terms: is a D-lactate dehydrogenase activity; is a (2R)-2-hydroxyacid dehydrogenase (NAD+) activity
